pheochromocytoma/paraganglioma syndrome 1
Xenopus tropicalis, Alliance of Genome Resources disease annotations

A paraganglioma characterized by the development of neuroendocrine tumors, usually in adulthood that has material_basis_in heterozygous mutation in the SDHD gene.

Identifier: DOID:0061216
Synonyms: familial paragangliomas, 1; Paragangliomas 1; Paragangliomas, Familial Nonchromaffin, 1; PGL1; PPGL1
Parent terms: is a Hereditary Paraganglioma-Pheochromocytoma Syndromes
Evidence codes: IEA electronic annotation

Associated genes (1):
- sdhd (succinate dehydrogenase complex subunit D, integral membrane protein): implicated via orthology, IEA based on SDHD (Hsa)
